Organism: Candida tropicalis MYA-3404
Source: Gene Ontology annotations
Aspect: biological process
Evidence codes: IEA electronic annotation

Genes annotated directly: acts upstream of or within, IEA (7):
CTRG_00724, CTRG_03565, CTRG_05358, RIB1, RIB3, RIB4, RIB5

GO term: riboflavin biosynthetic process
The chemical reactions and pathways resulting in the formation of riboflavin (vitamin B2), the precursor for the coenzymes flavin mononucleotide (FMN) and flavin adenine dinucleotide (FAD).
Identifier: GO:0009231
Synonyms: riboflavin anabolism; riboflavin biosynthesis; riboflavin formation; riboflavin synthesis; vitamin B2 biosynthesis; vitamin B2 biosynthetic process
Parent terms: is a riboflavin metabolic process; is a water-soluble vitamin biosynthetic process; is a flavin-containing compound biosynthetic process
